Organism: Homo sapiens
Source: Enrichr library Rummagene transcription factors
Set type: gene sets mined from supplementary tables of open-access papers
Resource: https://rummagene.com/

Genes (12):
DIO3, PLCH1, SEMA5B, SOX21, FGFR3, MSI1, POU3F2, KCNK12, GRM3, ABCC9, ZBTB16, PTCH1

Set: PMC5830929-supp Gad.301887.117 Supplemental Table S3.xlsx-Sheet1-Downregulated Genes Among Super-Enhancer Associated Genes In CHD7-KD And CHARGE NE Cells AR
Study: PMC5830929
